Organism: Homo sapiens
Source: Harmonizome dataset GeneSigDB Published Gene Signatures
Set type: PubMedID
Association: gene-PubMedID associations by PubMedID of publication reporting gene signature
Measurement: association by data aggregation

Genes (54):
- ABCA13 (ATP binding cassette subfamily A member 13)
- ADGRG1 (adhesion G protein-coupled receptor G1)
- ALAS1 (5'-aminolevulinate synthase 1)
- BMI1 (BMI1 proto-oncogene, polycomb ring finger)
- BSCL2 (BSCL2 lipid droplet biogenesis associated, seipin)
- CALCRL (calcitonin receptor like receptor)
- CCNB1 (cyclin B1)
- CCND2 (cyclin D2)
- CD177 (CD177 molecule)
- CD244 (CD244 molecule)
- CD27 (CD27 molecule)
- CD34 (CD34 molecule)
- CD93 (CD93 molecule)
- CLEC7A (C-type lectin domain containing 7A)
- CSF2RA (colony stimulating factor 2 receptor subunit alpha)
- CTNND1 (catenin delta 1)
- CXXC5 (CXXC finger protein 5)
- EBF1 (EBF transcription factor 1)
- EDNRA (endothelin receptor type A)
- ELANE (elastase, neutrophil expressed)
- ERG (ETS transcription factor ERG)
- FLT3 (fms related receptor tyrosine kinase 3)
- GDA (guanine deaminase)
- GEM (GTP binding protein overexpressed in skeletal muscle)
- HSD11B1 (hydroxysteroid 11-beta dehydrogenase 1)
- IGSF6 (immunoglobulin superfamily member 6)
- IL7R (interleukin 7 receptor)
- ITGB7 (integrin subunit beta 7)
- KCNA3 (potassium voltage-gated channel subfamily A member 3)
- LY86 (lymphocyte antigen 86)
- MEIS1 (Meis homeobox 1)
- MPO (myeloperoxidase)
- MS4A3 (membrane spanning 4-domains A3)
- MTUS1 (microtubule associated scaffold protein 1)
- MYB (MYB proto-oncogene, transcription factor)
- NRGN (neurogranin)
- NRIP1 (nuclear receptor interacting protein 1)
- OAF (out at first homolog)
- PDE2A (phosphodiesterase 2A)
- PRTN3 (proteinase 3)
- PTPRCAP (protein tyrosine phosphatase receptor type C associated protein)
- RHOJ (ras homolog family member J)
- RNF128 (ring finger protein 128)
- SATB1 (SATB homeobox 1)
- SLFN12L (schlafen family member 12 like)
- SORT1 (sortilin 1)
- TFEC (transcription factor EC)
- TGFBR3 (transforming growth factor beta receptor 3)
- THBS1 (thrombospondin 1)
- TLR4 (toll like receptor 4)
- TMSB10 (thymosin beta 10)
- TNFSF13 (TNF superfamily member 13)
- TSC22D1 (TSC22 domain family member 1)
- TSPAN2 (tetraspanin 2)

Gene set: 15755900-Table2
Study: PMID:15755900
Link: http://genesigdb.org/genesigdb/signaturedetail.jsp?signatureId=15755900-Table2
